USP17L3 (Homo sapiens): relations recorded in curated interaction databases

USP17L3 interacts with RNF123 (BioGRID) [PMID 29676528].